Organism: Sus scrofa
Source: Gene Ontology annotations
Aspect: molecular function
Evidence codes: IBA biological aspect of ancestor; IEA electronic annotation

Genes annotated directly (2):
- GRHPR: enables, IEA
- LOC100157017 (uncharacterized LOC100157017): enables, IBA

GO term: hydroxypyruvate reductase [NAD(P)H] activity
Catalysis of the reaction: (R)-glycerate + NAD(P)+ = 3-hydroxypyruvate + NAD(P)H + H+.
Identifier: GO:0016618
Parent terms: is a oxidoreductase activity, acting on the CH-OH group of donors, NAD or NADP as acceptor
Child terms with annotated genes: hydroxypyruvate reductase (NADH) activity (1)
